Organism: Rattus norvegicus
Source: Rat Genome Database disease ontology annotations
Evidence codes: ISO sequence orthology

Genes annotated directly (2):
- Ush2a (usherin): ISO from ClinVar PMID:10729113
- Sftpc (surfactant protein C): ISO from CTD; ISO from OMIM; ISO from ClinVar PMID:11207353

Disease: Pulmonary Surfactant Metabolism Dysfunction 2
Identifier: DOID:9005976
Synonyms: congenital pulmonary alveolar proteinosis 2; desquamative interstitial pneumonitis due to surfactant protein C deficiency; Interstitial Lung Disease Due To Surfactant Protein C Deficiency; SFTPC-related disorder; SMDP2
Parent terms: is a interstitial lung disease; is a Congenital Pulmonary Alveolar Proteinosis
